Gene list: Adipose-L2-hpDC
Species: Homo sapiens
Database: Enrichr library Azimuth 2023
Set type: marker genes of a cell type
Resource: https://azimuth.hubmapconsortium.org/

Genes (9):
ZFAT, CLEC4C, P2RY14, FHIP1A, LINC01478, RHEX, CUX2, RUNX2, BCL11A
